# hsa-miR-30b-5p

Organism: Homo sapiens
Source: Harmonizome dataset MiRTarBase microRNA Targets
Set type: microRNA
Association: target gene-microRNA associations from low-throughput or high-throughput microRNA targeting studies
Measurement: association by data aggregation

Genes (124):
ACER3, ACTR10, AP2A1, APLN, ARF1, ARID3A, ATG12, ATP5F1C, AZIN1, B3GNT5, BAZ1B, BCL6, BDP1, BLOC1S6, C1QBP, CAMKV, CAT, CCNE2, CD2AP, CDCA7, CEP152, CHAT, CHD1, CLDN12, COPS7B,
CSF1, CYB5B, DCAF12, DDAH1, DNMT1, EIF2B1, ELOVL4, EML4, EYA3, FAM8A1, FBXO3, FEM1B, FERMT2, FRZB, G3BP1, GFPT2, GLCE, GNA13, GNAZ, GNPDA1, HEY1, HIC2, HMGN2, IKZF4, IMPDH2,
KBTBD6, KLF10, KLF4, KLHL15, KLHL28, LRP8, MATR3, MCFD2, MIER3, MYO1E, NAA25, NACC2, NCOA6, NIPBL, OLFML2B, OTUD4, PARP1, PCNT, PDCD10, PGM3, PHF13, PIP4K2A, PLIN3, PNN, POLRMT,
POU4F1, PPP1R12B, PRMT7, RAB18, RAB22A, RBBP7, RBM14, RBSN, RETREG3, RFX7, RGMB, RNF34, RPS27A, RPS4X, RRAGD, RUNX2, SERBP1, SH2B3, SHC1, SKIL, SMAD1, SNRNP200, SNTB2, SOCS1, SOX4,
SRPRA, STX17, SYPL1, TAOK1, TMED5, TMEM106B, TNRC6C, TRERF1, TRIM59, TSHZ3, TTLL12, USP53, VCPKMT, WDR37, WDR43, WDR89, YOD1, ZBTB38, ZDHHC17, ZNF543, ZNF567, ZNF589, ZNF646, ZNF770

Link: http://mirtarbase.mbc.nctu.edu.tw/php/detail.php?mirtid=MIRT006325
